Organism: Mus musculus
Source: miEAA, GO Annotations indirect mature

microRNAs (6):
- mmu-miR-298-5p
- mmu-miR-1199-5p
- mmu-miR-1195
- mmu-miR-1896
- mmu-miR-3089-5p
- mmu-miR-709

microRNA set: floor plate development (GO:0033504)
